# calcium-dependent self proteolysis (GO:1990092)

Organism: Rattus norvegicus
Source: miEAA, GO Annotations indirect mature

microRNAs (9):
rno-let-7e-5p, rno-miR-101a-3p, rno-miR-101b-3p, rno-miR-132-3p, rno-miR-21-5p, rno-miR-301a-3p, rno-miR-34a-5p, rno-miR-382-5p, rno-miR-7a-5p
